GO term: regulation of glucagon secretion
Species: Homo sapiens
Database: Gene Ontology annotations
Description: Any process that modulates the frequency, rate or extent of the regulated release of glucagon.
Identifier: GO:0070092
Parent terms: is a regulation of peptide hormone secretion
Regulates: regulates glucagon secretion
Child terms with annotated genes: negative regulation of glucagon secretion (3); positive regulation of glucagon secretion (2)
Aspect: biological process
Evidence codes: IDA direct assay; IEA electronic annotation; ISS sequence or structural similarity

Genes annotated directly (3):
- IL6 (interleukin 6): involved in, IDA PMID:22037645
- PASK (PAS domain containing serine/threonine kinase): involved in, ISS; IEA
- SYT7 (synaptotagmin 7): involved in, ISS

Further genes annotated to more specific terms (5):
- LEP (leptin)
- FFAR4 (free fatty acid receptor 4)
- CARTPT (CART prepropeptide)
- SRRM3 (serine/arginine repetitive matrix 3)
- AIMP1 (aminoacyl tRNA synthetase complex interacting multifunctional protein 1)
